primary syphilis
Homo sapiens, Harmonizome dataset DISEASES Text-mining Gene-Disease Association Evidence Scores

A syphilis that is the first stage of syphilis, marked by the development of a chancre, which is characterized by mononuclear leukocytic infiltration, macrophages, and lymphocytes. (Human Disease Ontology, DOID_4156)

Set type: disease
Association: gene-disease associations from automated text-mining of biomedical literature
Measurement: association by text-mining

Genes (13):
- EXTL3 (exostosin like glycosyltransferase 3)
- PDE6D (phosphodiesterase 6D)
- ZBTB32 (zinc finger and BTB domain containing 32)
- TPR (translocated promoter region, nuclear basket protein)
- MAPK1 (mitogen-activated protein kinase 1)
- CD4 (CD4 molecule)
- PRRC2A (proline rich coiled-coil 2A)
- CD22 (CD22 molecule)
- SRY (sex determining region Y)
- LYZ (lysozyme)
- CD79A (CD79a molecule)
- B2M (beta-2-microglobulin)
- IL10 (interleukin 10)
